Set: cpvl
Species: Homo sapiens
Database: Harmonizome dataset GeneRIF Biological Term Annotations
Description: carboxypeptidase, vitellogenic-like. The protein encoded by this gene is a carboxypeptidase and bears strong sequence similarity to serine carboxypeptidases. Carboxypeptidases are a large class of proteases that act to cleave a single amino acid from the carboxy termini of proteins or peptides. The exact function of this protein, however, has not been determined. At least two alternatively spliced transcripts which encode the same protein have been observed. [provided by RefSeq, Jul 2008] (NCBI Entrez Gene Database, 54504)
Set type: biological term
Association: gene-biological term associations from literature-supported statements describing functions of genes
Measurement: association by literature curation

Genes (2):
- CPVL (carboxypeptidase vitellogenic like)
- IL6 (interleukin 6)
